# SLC25A5

Organism: Homo sapiens
Source: Harmonizome dataset Pathway Commons Protein-Protein Interactions
Set type: interacting protein
Association: protein-protein associations from low-throughput or high-throughput protein-protein interaction data
Measurement: association by data aggregation

solute carrier family 25 (mitochondrial carrier; adenine nucleotide translocator), member 5. This gene is a member of the mitochondrial carrier subfamily of solute carrier protein genes. The product of this gene functions as a gated pore that translocates ADP from the cytoplasm into the mitochondrial matrix and ATP from the mitochondrial matrix into the cytoplasm. The protein forms a homodimer embedded in the inner mitochondria membrane. Suppressed expression of this gene has been shown to induce apoptosis and inhibit tumor growth. The human genome contains several non-transcribed pseudogenes of this gene.[provided by RefSeq, Jun 2013] (NCBI Entrez Gene Database, 292)

Genes (2166):
THEM6, PPT1, ADD3, SLC27A4, LRPPRC, ASB18, FLNA, AGO2, PSME3, ABCB7, PEBP1, WDFY3, RPS25, SSRP1, RPL29, NEK1, LRRC59, ATG4B, TPD52L2, JAK1, TM9SF4, TF, RB1, RPS27L, SCP2,
CLPX, MIF, BUB3, ADD1, GSN, PSMD3, RHOT1, KRT9, MYO1D, TIAL1, RUVBL2, MYO1C, MRPS25, KIF5B, MEMO1, LETM2, WDR48, H1-1, PRKAA1, BAG2, SLC3A2, STAT2, SMG1, TOP2B, ZYX,
TMLHE, PARS2, NUDT1, ARL1, TCF7L2, U2AF2, DNAJA3, SMARCA1, RPL12, SERPINB2, ATP5F1C, YBX1, PTGES3, POLD1, CCDC85C, PGAM5, ANAPC1, ARFGEF2, HBA2, MSH5, ATG3, CALR, APRT, COX5A, GSTP1,
SACM1L, MRPL12, KHDRBS1, SMIM20, SRSF4, SMAD4, SPINDOC, SUPT16H, RALB, COPS5, SF3A1, HSPBP1, COPA, DDX47, ATP6V1G2, MTPAP, SFXN1, COX4I1, KIF2C, SSR4, RPS4Y1, LMAN1, MED9, PTK2B, TOMM70,
TBC1D2B, VAMP3, RRP1B, AGO4, YWHAH, DCD, MAIP1, RANBP1, STAT1, SENP3, SQSTM1, LRRC15, CENPF, PMPCB, H4C6, HNRNPA1L2, ECPAS, RHOT2, SEC22B, DHRS7, SOS2, ALDH8A1, ACAT1, PDXK, NSDHL,
TAB1, AIP, EIF3I, VDAC3, CLTCL1, SCAF1, MCAT, SNRNP70, AAK1, RPS5, MRPS18A, KLF5, ATP5PB, CYP51A1, PTCD1, SLC37A4, FAM91A1, PHLDB1, GNB1, PABPN1, KRT1, HK2, GLA, EXOSC2, NIP7,
PIK3R3, DOCK9, H1-5, TMEM161A, PRKAG1, POLRMT, FERMT3, KCNH2, TRIP13, SUMO2, CYFIP2, DDX18, NME4, DDX3X, TUBB6, SLC16A1, EIF2AK2, RAB2A, NUP107, MAP4K5, PRKRA, PDIA6, SAP18, TP53, NSMAF,
SEPTIN2, MCM2, MYO1E, AP2M1, EPPK1, GABARAPL2, UBAP2L, RPL17, EPS15L1, EEF1B2, VAT1, COMT, BCAR3, DDX27, KRT6A, POF1B, DSC2, RBM4, RRP12, CCT6A, QARS, MMAB, UBE2C, PSMC4, NCOA7,
NXF1, TUBB1, EGFR, CLIC1, ABHD12, RCN2, DLX4, PABPC1, MRPS23, INTS15, SARNP, SYNE1, DBT, PSPC1, KRT77, NDUFS8, KIF2A, TNK2, MYH14, SHMT1, CBX5, EPN1, JUP, IRAK1, RPL32,
IGF2BP2, GGH, PCCB, NEDD8, VSNL1, RAB11A, PRPF6, EDC4, RPS14, MED13L, RAB15, ZNG1F, COPB2, NCAPG, FASTKD1, KNDC1, TUBG1, PLEK2, CYP19A1, GAR1, FYTTD1, ATP5MG, HNRNPU, RABL6, CDIPT,
NSF, MTHFD1L, SDHA, PSMA6, HLTF, MRPS11, BASP1, LDHB, RFC1, EFNB1, A2M, ERCC6, SIRPA, HNRNPM, PITPNB, H2BC12, MRPL50, CHD4, EIF3A, RACK1, COX17, PKP2, CCT2, ELOC, FASN,
STRAP, PYGL, KRR1, SRP54, LANCL1, MATR3, PYCR1, KRT75, RBM39, BOLA2, TRAF1, RAB1B, OPA1, VTN, GTPBP4, MTHFD1, FOXK2, MED24, EPHB4, PPP6C, MDM2, ARSB, RAB3GAP2, CDK2, S100A7,
STK3, MRPL58, ASF1B, NDUFS1, SF3B4, H2BC13, FDFT1, WDR62, CLTA, C18orf32, TGM1, CHMP2A, WIPF2, MMP2, NUDT16L1, H2AC19, NTPCR, PES1, RPS27, CHP1, SMARCA4, MAGOH, PHC1, CCDC9, GNAI3,
BCLAF1, HMGA1, MRPL11, PUM1, SEC24B, TIMM23, SUPV3L1, DHRS7B, TMEM223, GEMIN2, SNRPB, NSUN2, LEMD3, SNX5, GMDS, ERBB2, FANCD2, MYL1, HNRNPA1, NUP153, ASB14, ISCA1, HSPA1L, BMS1, TRUB2,
DNAJC10, RPL13A, EPDR1, HAX1, YTHDC2, ACTG1, PDCD10, PTPN11, PPP2R5C, HSPA1B, RALY, SOS1, NAA15, ANP32B, ADRB2, RBBP4, TSPAN8, P4HB, TTN, PSMC5, ITGA5, CSNK2A1, ATP5F1B, PEF1, CPSF7,
MYO6, PAK1IP1, EEF1D, FBL, TUBB2A, TNPO2, RPN1, ENO2, TOR1AIP1, FLG2, HSPH1, PACS1, ESYT1, PIK3R1, GOLGA7, PPA1, PSMD5, KRT19, FBXL13, MON2, SP1, YTHDC1, DNM3, NDUFA2, CAPZA1,
NIPSNAP2, INTS6, FLOT1, SMC3, PTGES2, RPL7, RCC1L, CSTB, POLR2E, WASF1, PPP1CA, EIF2S3, MAPK1, NOM1, KRT8, SPG7, ACSL1, DHX8, BCAP31, COX6C, PSIP1, RPL31, SLC7A5, RPLP0, ALDH18A1,
NUP155, H2BC14, ATP2B4, IGF2BP1, RPL36A, DDX39B, ATG7, VTA1, PUF60, PCGF2, RNPS1, MOB1B, TTBK2, SCAP, RAB6A, RPL11, CTSA, GCN1, MRPL22, SAXO6, RPL21, CKMT1A, PTS, GMPPA, PARP1,
SHMT2, GIGYF1, SERPINB4, KRT24, AGER, KARS1, HNRNPH2, SERBP1, XRCC6, MRPS31, RTN4, ATAD3A, UBE2N, CPT2, CAND1, RPL28, ARHGAP12, U2AF1, APOBEC3B, FGD6, GTF3C1, LUC7L3, CTNND1, CD2AP, HSPB1,
ATP6V0D1, TNFRSF1B, SLC25A11, COPS6, RPS13, IQGAP2, FARSB, MRPS14, DYNC1LI2, PELP1, ADGRF5, FER, PIK3AP1, SKI, TTLL12, CIP2A, NISCH, GAREM1, DNAJC11, MRPS27, DDX19B, ERLIN1, CHD7, LGALS7B, TBC1D4,
ARF5, UQCRC1, LDHAL6A, RPL37A, DUT, ACTBL2, MRPL4, DDOST, PPP5C, ACO2, MCM3, RPL4, LYPLAL1, MOGS, ATP5ME, PRPF39, ANXA11, FHL2, ZNF512B, IRGQ, VASP, PLLP, LUC7L2, KEAP1, TYMS,
SRSF5, KRT80, APOE, SON, TMED10, BAG3, DHX33, FLNB, KRT82, EIF5A2, CDK1, PAICS, KRTCAP2, RPS19, CKAP4, TEC, TMC1, SRSF10, HSPA8, H1-2, PSMA1, PIK3CA, YME1L1, PGM3, SF3B1,
IGKC, SUMO1, MAP4K3, COXFA4, ZNF326, MRPS2, C1orf116, PYCR2, COPE, HIP1R, UBE2L3, FXR1, PPP1CC, MARS1, EXOSC10, MYBBP1A, AP2B1, SEPTIN9, H2BC17, ACAD9, INTS1, CUL4A, RBM12B, OSBPL8, FLOT2,
RPS7, TUBA8, SRP14, WIPF3, STIP1, RTRAF, SRP68, H2AC7, RPL24, VAMP8, EEF2, GTPBP1, ANXA1, RPS15A, MRM1, CUL3, MRPL2, CHCHD6, H3-3A, RPN2, DKC1, SLK, RBM8A, UTP3, RPL38,
HRNR, PCMT1, DDX1, WIPF1, ATP2A2, PKM, ACOX1, DIAPH1, ERH, GADD45GIP1, CRNKL1, NPTN, GBA1, TIMM21, ALDH1L2, PNPT1, SNRPC, DDX19A, MRPL43, DOCK4, RPA1, KHSRP, LRRC47, SYNGR1, COQ8A,
DLAT, PRKN, PDCD6IP, YWHAZ, PSMC6, HSP90AB2P, SMARCC1, DHX16, EWSR1, PHC2, NIF3L1, TPD52, RAP2B, PDK3, EIF3D, KRAS, CYP2C8, PRPF3, NIPSNAP1, TUT4, LGMN, TAGLN2, SLC7A9, MRPS7, CORO1C,
PTPN12, MSH2, RPL26L1, HECTD1, SPTLC2, IQCB1, AHCY, U2SURP, ARCN1, HSPA4, RPL18, MAP3K1, MED4, PTRH2, TNFRSF1A, CALM1, IQSEC1, DDX24, CCDC158, APMAP, BLVRB, MRPS16, CNN3, AHNAK, HMGB2,
LACTB, KRT71, H1-4, GTPBP10, TUFM, ABCE1, GLRX3, DLD, XPO7, ERAP1, SHOC2, GYS1, EIF4A1, CTSD, DDX17, SSBP1, NDUFA9, AURKB, FMR1, IPO7, H2AC13, NAPA, ATP9A, BZW2, TNS2,
ACTR3, PHB2, DSTN, CSK, TM9SF2, H1-6, NGRN, MAD2L1, MRPS30, PFN1, ATP5MK, CBX3, MRPS34, ACIN1, TUBB4B, PABPC3, IGF2R, H2BC5, NDUFV1, POLDIP3, ITGA6, STT3B, NDUFAF4, LARS1, CDK4,
NOS2, MRPS17, PIK3R2, TMX1, RBM15B, SMC1A, MTA2, MED26, VPS35, RAB10, GTF3C3, GTF3C4, LDHA, RIPK1, CTPS1, GLDC, INTS5, SERPINH1, DYNC1LI1, PPP3CB, RDH13, RPL10A, DHX9, RAI14, RBM22,
BCAS2, MED13, HNRNPK, GANAB, FUBP3, MCM5, DLST, PCID2, CUL4B, STS, DHX36, HDGF, F7, TXN, YARS1, SFN, LAMP1, GEMIN5, HNRNPUL2, B3GAT3, PRDX4, VDAC2, RPL18A, GUCY2F, PABPC4,
RCBTB1, WRNIP1, CAPN6, PRPF19, SMCHD1, SRSF1, DDB1, PSMD11, TCERG1, MRPS9, PLS3, TTC1, XPO5, NDUFA13, MACROH2A1, ILF2, PCBP1, G6PD, AKAP8L, H2BC7, EZR, RPL22, SAR1B, ARHGAP1, SET,
EHD1, H2AC4, HLA-C, MAP7D1, PIKFYVE, TSR1, MLLT11, SACK1G, SRSF11, HERC2, MRPL49, PTPN1, SPTBN1, UBC, RPUSD4, DYNC1H1, L3MBTL3, FOXK1, MRPL21, ZMPSTE24, TBCD, ALDH2, MALSU1, SRPX, ACOT8,
SLC25A18, HARS2, BCL2L2-PABPN1, RHOA, AP2A1, HBZ, POP1, H2BC21, CPSF1, HAT1, GNB1L, HSP90AA2P, NONO, HNRNPL, ASAP2, DTYMK, RBM10, ERAL1, ALG1, FARS2, LONP1, RPL13, SCYL2, MAP1B, ARG1,
ACADVL, CPAP, TRIM29, NOMO1, WASL, MRPL44, CAV1, CSNK1A1, SRRM1, CANX, HDAC1, DEK, EEF1G, CARM1, VAPB, ETHE1, PXN, S100A8, CSE1L, GLYR1, ENY2, LSM3, PGK1, FUS, PRMT5,
EED, SMC4, CNBP, NME1, CUL5, CSRP1, MACF1, TAF15, GLO1, QKI, ARF6, CHTOP, GPI, BZW1, YWHAB, CSNK2B, CFL1, WBP2, RFC3, EIF3E, WWP2, PHC3, ATXN10, ELMO2, H2AX,
UQCRFS1, RAD23A, RAB8A, PRTN3, TFRC, HDLBP, RPL7L1, H2AC25, SRSF7, LARP1, CAD, KRT16, PI4KA, DHX15, ZCCHC8, AGO3, RAB39A, MED25, PDHA1, NAT10, INTS13, TSG101, GAREM2, RPL26, GUSB,
SHC1, COPG2, TIMM50, EHD4, H2BC15, FLNC, PRDX3, RPS8, DNAJC7, PSMC3, MDN1, STAMBPL1, ASF1A, SEC24C, TTYH2, GART, ATP1B3, DNMT1, COPB1, EPHX1, LMNA, CACYBP, SCD, SCARB2, KLHL12,
NDUFS7, PTPRJ, SEC61A1, RARS1, ARF1, MTRES1, PSMD9, NCBP1, CCT8, RPL6, MYO1B, KIRREL1, G3BP2, CRKL, DENND3, RPS12, PNKD, UBA52, SCCPDH, IRS4, POLR1C, UTP18, EIF4G2, ATP5MF, DNAJA4,
MYCBP2, IMPDH2, TRAFD1, ARHGAP20, GABARAP, DNM1, ERLIN2, RALA, EPB41L5, ASB10, GRWD1, H3C15, KRT2, EP400, PRPF38B, PCBD1, HEATR1, THRAP3, HSD17B10, CAPN1, SUCLA2, GRPEL1, GIT1, GNB4, SMURF1,
ALDH9A1, HNRNPC, COA6, RPS24, C3, PIN1, FYCO1, SF1, MRPL20, HSD17B12, ANXA4, STOM, PGAM1, GDPD1, PGRMC1, TMEM160, ACSM3, TMOD2, RAB14, PPM1B, PHF5A, MRPS10, RPS3A, SIRT1, SRSF12,
PFN2, TTI1, PSMB2, ETF1, VCAM1, IQGAP1, SUGT1, PFDN2, RBBP6, FUBP1, H3C2, UBE2M, RIPK3, RPL35A, XPO1, DNAAF4, HSPA5, EIF2B4, PCGF6, MARCKS, CAT, PGAP1, SF3B3, CLN3, AHSA1,
QPCT, SLC2A1, NUP93, IST1, SRP72, PLRG1, IPO4, MED17, PDIA3, MCM4, AP1B1, AASS, RTCB, MRPL19, NPLOC4, SNRPF, SH2D5, BRIX1, ATP6V1B2, MOB1A, PCM1, EXOSC6, PGAM2, RPS21, NEFH,
RANBP2, PRORP, MYLK2, FAR1, EPS15, HNRNPDL, RPSA, MTG1, CDC40, ARPC3, STAMBP, IRS2, ADAR, NPM1, NUP98, S100A16, SMPD4, UBR4, CCT5, CLINT1, MAP3K3, DAZAP1, ADAP1, STXBP5, ZBED4,
RAB1A, RBMXL2, GNL2, WDHD1, PYGB, SSB, WDR45B, EPHA2, EXOSC4, SNW1, PMM1, CTSH, DNAJA2, HNRNPF, B3GNT1, PHLDB3, SRRT, HNRNPCL1, MRPS5, NUCLEOLIN, IGKV1-5, MYO18A, YARS2, RAE1, FNIP1,
SUN2, MACROD1, SLC25A6, CHCHD1, OFD1, QPCTL, RPS16, NAT1, MSH6, MRPS6, TARS2, LGALS3, RASSF1, KRT13, NOC2L, RAB21, TPR, PPP1CB, MTIF2, RPS17, VAC14, SMAD2, AIMP2, POFUT2, ANXA2,
RPL15, KRT10, SCRIB, VSIG8, CIRBP, RPL36, SDHB, MAPRE1, MAP1LC3B, TMED9, PDZD8, LYPLA2, H2BC18, MED12, SKIL, MAT2A, KRT33B, PFKP, WBP4, SRSF9, MYL6, CYCS, BYSL, CALML5, KIDINS220,
CKAP5, SMAP1, HSP90B1, DDX5, ZNF638, TRRAP, RPL23, UBA5, CTNNB1, HSPA4L, CDC37, PNP, MRPL1, MAPKAPK2, LAS1L, DARS1, PWP1, GPC4, DOCK7, TCP1, HIP1, GTF2B, INPPL1, ST13, RPL35,
AP2S1, VPS13D, SRRM2, USP19, STRBP, PPP2CA, STUB1, SGPL1, ATP5PD, HUWE1, EIF3C, NDUFAF3, PPP2R1A, GTF2I, PSMB1, ERBIN, HLA-B, NCCRP1, TNXB, PNN, PYM1, BMI1, DNAJA1, FTSJ3, RPL34,
PCLO, H3-4, RPL27A, THNSL1, TUBA1A, ALPP, DDX6, FARSA, TMED2, DPF2, LGR4, CHLSN, UBB, SRSF2, DYNC1I2, EEF1A1, PPP2R2B, SAFB2, ACTB, ZC3H4, MRPL46, SCO2, MED29, PTGS2, KYAT3,
ETFA, AGO1, BRI3BP, SAMHD1, RPL8, PIK3C2B, SPTAN1, SEC23A, H2BC11, ATP1A1, ACTN1, SERPINB13, PAFAH1B3, YBX3, MAP4, ATP1A3, MAOA, MED23, IGHG1, M6PR, EXOSC3, PGRMC2, ITGA4, CUL2, RPLP1,
NUP205, ATP5F1A, GPAT4, RPS3, FBXO6, AARS2, MRPS35, LRRK2, SLC25A10, NUDT21, KBTBD6, TRA2A, MRPL10, ATG16L1, LRRC4, NEDD4, YWHAQ, AKAP8, SLC25A31, AMPD1, CNOT9, DECR1, CYP11A1, BCKDHA, RBM3,
PMPCA, CAPNS1, ACTR1B, TMOD3, AQR, TENM3, CCT7, AUP1, LTV1, MCF2L, ANK2, EPB41L2, PRKCZ, RPS23, SRPK2, CBS, XRN2, PRPF8, PMVK, SLC25A24, LLGL1, SRPK1, YWHAG, RPS10P5, AP1G2,
FAU, ZNF148, CLN5, LETM1, CDCP1, STAU1, AGL, STON2, NOP2, CLPB, MAP1S, CYB5R3, PRDX2, ESR1, PKP1, TIMM10, ACP1, GMPS, MYL6B, H2AC12, PTCD3, EIF5A, DGAT2L7P, DICER1, HNRNPAB,
SDCBP, HSPA6, GPC6, PLS1, ACTA1, NOMO3, TEFM, SNRNP200, THOC1, RO60, SIK3, NUP210, DUSP23, EPCAM, KLHDC2, OXA1L, SH3PXD2A, DSG4, CDK19, MRPS26, MRPL40, TUBA3C, H1-0, LLGL2, HYOU1,
UCK2, ZNF207, PCNA, ATAD3B, LMBR1, NFKB1, GEMIN4, CYTH2, KRT85, PRKDC, IPO9, LARP4, RANBP9, DCAF7, ERRFI1, CYB5B, ODR4, AZGP1, PRP4K, USP9X, RFC5, ELAVL1, USP7, RPS28, ATXN2L,
SNX3, INTS3, PRKAB1, NUP88, HK1, ASPH, IGHM, PLOD3, YWHAE, EEF1A1P5, FAR2, RPS20, MRPL47, EMD, XPOT, KRT35, VCL, CBL, ZFYVE9, MED8, PIP, HLA-A, ARHGAP8, PSMD12, YLPM1,
DSP, ACTC1, AP3S1, ALDOC, LMNB1, TUBB2B, HNRNPD, EIF2B3, RAC1, RHEB, TRA2B, HBG2, VCP, CAMK2G, RPL10, CHCHD3, CDH1, WDR5, SKP1, SEC23B, KMT5C, GNL3, SLC25A1, RAB11FIP5, SLC35F6,
SNX18, TWNK, GSTK1, RPL27, DRG1, RPS10, ACTR2, HNRNPA0, MRPS21, CYTH3, IPO8, ARF4, ECI1, PTK2, F8, PUSL1, NACA, MFN2, SYNJ1, RPL3, RASSF5, RRAS, SPTLC1, NSUN4, GNB3,
AKT1, NAP1L4, FN1, MCU, MPO, FKBP8, TARS1, SNAPIN, DIMT1, MED14, E2F3, ILF3, TNPO1, MED15, NEK9, EIF3L, ASB6, ARL8A, SRP9, ZC3H13, SNRNP27, EIF4G3, PRH2, OAT, FNTA,
KRT76, CTSG, TUBB4A, RPLP2, H2AC14, PHB1, TOMM34, MTX1, H2AC6, CLASP1, RPL5, POLDIP2, PICALM, CEBPZ, RPS2, NOLC1, HUNK, GABARAPL1, NUMA1, H2BC26, ITSN2, HSDL2, VARS2, AGPAT5, PSMA4,
FAF2, AGPS, DHCR7, TRIM23, S100A11, CDSN, DAP3, XRCC5, IGHA1, STAT3, UNC80, ARFGEF1, AK2, CMC1, TUBB, NDUFA5, HNRNPA2B1, NUP160, GOLGA2, EIF4H, EXOSC1, RNMT, FKBP4, MRPS28, TNRC6A,
KRT27, DBN1, PSMD2, ALDH3A2, FXR2, LYPLA1, MCM6, GTF3C5, POLR2H, GYG1, TUBA4A, HP1BP3, CCT4, APOD, CAPRIN1, PLOD1, ANXA7, ARL2, NOTCH3, SYNCRIP, CCDC124, PSMD6, TRMT10C, XAB2, ACBD5,
H2BC3, DDX50, HSPE1, PIK3CB, GPAM, SEPTIN7, PDCD1, SRI, NCOA5, WDR77, ITGB1, MRPL13, SLIRP, WASF2, ECH1, PSMD13, MMUT, PPIH, COASY, COX14, MRPL24, MLF2, SEC31A, CDC5L, AHCTF1,
SMC2, MYCBP, ALKBH7, ME2, RAB33B, HM13, RBBP7, CNOT1, TUBA1C, ALB, RSL1D1, SEPTIN11, HADHB, STMN1, MIDEAS, HSP90AA1, LGALS3BP, FTO, MRPS24, TCOF1, SERPINB3, EIF4A3, HSD17B4, RCC2, DOK1,
MARCKSL1, YAE1, DHX57, CCDC47, CCT3, GFAP, CAPZB, DIS3, SUB1, SART3, RAB13, DDX21, SDHC, RBM4B, DPM3, TRIM28, STK4, TRAP1, ACTG2, DOK7, RFT1, BCAR1, MRPL48, KRT78, ZC3H11A,
LMAN2, MRPL17, ZC3H14, SDHD, KRT6B, UBTF, TMPO, MTREX, SCAMP3, FLG, SRPRB, MAGOHB, MRPL14, NQO1, DNAJB11, EXOSC9, UFL1, PTBP1, ACACA, RBSN, HNRNPH3, CD9, STAT5B, SARS2, KPNB1,
RPL36AL, CHMP4B, ESYT2, CCAR1, KHDRBS2, KPNA2, BSG, LUZP2, TTC9C, STBD1, SFPQ, TFG, NDUFS2, VAPA, MTAP, NKRF, NDUFB4, LIN7A, RAC2, ATR, MRPL32, H2AC1, SNRPD2, EPRS1, TNKS,
TTC39B, PPIA, CYP4Z2P, SLC25A12, CTNNA1, ARF3, RAN, MRPS22, CUL9, GALK1, HSPD1, MCM7, RFC4, TECR, RPL30, MED27, RARS2, SFMBT1, LBR, ACTN4, DOCK5, HPRT1, HNRNPUL1, SLC25A3, IGHG2,
PDCD6, DDX39A, RAVER1, TRIP12, ASAH1, HBE1, AZU1, ZC3HAV1L, PLCG1, ACOT9, MAP1LC3A, H2AZ2, EFTUD2, HDHD5, MRPL27, PRKCI, TRIM45, CNP, ATP6V1A, ALDOA, NBPF8, ALDH1B1, CTTN, KRT3, MAP1A,
RPL23A, SNRPG, SNRNP40, FANCI, TRIM41, HLA-H, PCBP2, PRDX1, HSPA9, IARS1, IGF2BP3, KRT14, MTDH, KRT17, DNAJB1, DPM1, NLRX1, PRDX6, AKR7A2, SLAIN2, AARS1, NUP133, DDX54, WDR11, SLC16A3,
CIZ1, MRRF, MPP2, IPO5, TBC1D15, SMARCC2, IMPA1, DHX30, MTPN, NDUFS3, SYK, TEX10, BCR, RAB35, ABCF1, SAFB, EIF3K, SLC25A4, TONSL, IMMT, PPIE, GNB2, RAD23B, NOMO2, UBD,
TARBP2, RBM34, WDR36, NCLN, RPS11, NUP188, ARAP1, ZNF300, PSMA7, TBL2, RPS26, MMS22L, SH3PXD2B, PURA, ACADS, SLFN5, TSR2, MCCC2, GID8, MTCH1, WDR18, PRKAR2A, REPS1, RFC2, SURF1,
ASAP1, RNH1, RELA, TMEM33, YES1, SSR3, NCK2, DGKA, RUVBL1, LYAR, ACSL3, HADHA, CUL1, MTHFD2, CSTF1, TOP2A, ACLY, TLN1, TNPO3, RBM28, ZNF510, UBL4A, RBFA, PTPN18, RAB7A,
SND1, C8orf33, HTR7, SRSF3, PLEC, GAB1, KRT6C, SLC25A13, LPCAT1, MRPS18B, PKN2, INTS10, GRB2, SRSF6, DNAJB12, KRT5, RPL10L, DNAH2, HSP90AB1, POLG, IKBKG, CSNK2A2, RPS9, ACTA2, NAA38,
ATP5PO, GLUD1, RPL19, GNPAT, TUBA1B, RADIL, TOMM22, GLB1, GM2A, DDX42, PPP2R5E, SCFD1, MOV10, MBNL1, NOC3L, STOML2, IDE, BIN1, RAB4A, VAV3, TRADD, UBE3C, POLR1A, ZC3H15, RCC1,
WRN, SYNJ2BP, ANKHD1, EBNA1BP2, POLR2B, NUP214, BAX, MRPL9, SIRT4, CSNK1D, SRM, ANKFY1, PPIL1, PRDX5, RRS1, TNRC6B, SF3B2, DOCK8, HNRNPH1, MRPL55, GTPBP2, PPP2R1B, PFKL, ACSL4, CASC3,
THOC6, PPP2CB, RNF2, MYH9, HNF4A, MRM3, DAD1, ACADM, CPT1A, NDUFA8, STARD10, UBL5, VARS1, LGALS1, MRPL18, XPNPEP3, DDX41, CWC15, RPUSD3, SRSF8, PWP2, IRS1, SMAD3, MMS19, KRT4,
FAM186B, UQCRC2, MRPL3, EIF4E, HELLS, S100A9, TFAM, HNRNPA3, OTOP2, PCYOX1, YY1, SMYD3, POLR2A, YTHDF2, RDX, PAIP2, ATP5F1D, ALYREF, SLC25A22, RRP1, TRAF2, ATG4A, CLPTM1, FASTKD4, NFKBIA,
SEC24A, MX1, MRPL28, ACSL5, ESD, RAB5C, SLC1A5, MRPS15, RAB5B, RPL7A, HNRNPR, TIA1, TSLIG3A, MRPL39, CWC22, SNRPA, SNRPD1, PPID, SEC61B, GAB2, SDF4, MRPL15, EIF4G1, HERC5, FASTKD2,
KDM1A, MRPL54, KAT2A, H2BC9, GPD2, ANKRD17, HGS, GAPDH, CC2D1A, ZNF546, ITGB4, CBR3, S100A2, NBR1, GP1BB, MEX3C, AP3B1, AIFM1, PEX19, AGK, TUBB3, TMEM109, LGALS4, PRPH, NOP58,
CBX4, FLAD1, SMURF2, PRKAB2, BEND5, VDAC1, PTPN23, TPP1, VIM, AAMP, FLCN, SV2A, EEF1A2, ENOX2, H2AC20, SPAG5, CLPP, TRIM21, PRRC2C, ENO1, INTS14, TARDBP, H2AJ, CYFIP1, RNF17,
H2BC12L, SNRPD3, MRPL41, TFB1M, EIF4B, AFDN, PTPN9, DCUN1D1, CLCC1, EIF2S1, MAGED2, CBLB, PHGDH, CLNS1A, MRTO4, PDHB, DNM2, PLP2, NAP1L1, RPS6, EIF6, PTOV1, ADAMTSL4, VPS51, C1QBP,
BAG4, RING1, UPF1, NOA1, WDR44, CNN2, MFAP4, CYTH1, G3BP1, UNC45A, NOP56, RPS4X, MRPL51, EIF5B, TMEM205, ASB3, MED16, SARS1, CKB, DDX3Y, STT3A, SMARCA5, PDS5A, H1-10, DDX20,
MRPL16, ELOB, ZC3HAV1, NUDT4, RPF2, AFG3L2, CLTC, IQGAP3, UBE2NL, ATP5PF, RANBP6, KRT31, FSCN1, RDH11, SAR1A, ALPI, DSG1, MRPL37, METTL17, TPI1, TGM3, RBMX, PSTPIP2, MDH2, RBM15,
PIGS, NUDC, CEPT1, TPM3, HACD3, DDX28, CSTA, RIN1, GARS1, CERS1, WDR6, VPS4A, CPSF6, MED20, FRS2, NCKAP1, ATP1A2, SNRPE, PRMT1, RPS18, GRSF1, ARL8B, PSMB5, RBM14, GRHPR,
SQOR, HBG1, POTEE, TOP1, HDAC2, RAP1B, FAM162A, CCNC, MKI67, HSPA7, RPL14, PUS1, SSR1, SMARCB1, RPTN, LSM2

Link: http://www.ncbi.nlm.nih.gov/gene/292
